TG(22:1(13Z)/22:6(4Z,7Z,10Z,13Z,16Z,19Z)/18:2(9Z,12Z))
Homo sapiens, Harmonizome dataset HMDB Metabolites of Enzymes

Link: http://www.hmdb.ca/metabolites/HMDB51886
Set type: metabolite
Association: protein-metabolite associations by manual literature curation
Measurement: association by literature curation

Genes (34):
- APOA1 (apolipoprotein A1)
- APOA4 (apolipoprotein A4)
- APOA5 (apolipoprotein A5)
- APOB (apolipoprotein B)
- APOC3 (apolipoprotein C3)
- APOE (apolipoprotein E)
- CD36 (CD36 molecule (CD36 blood group))
- CEL (carboxyl ester lipase)
- CES1 (carboxylesterase 1)
- CETP (cholesteryl ester transfer protein)
- CPT1A (carnitine palmitoyltransferase 1A)
- CPT1B (carnitine palmitoyltransferase 1B)
- CPT2 (carnitine palmitoyltransferase 2)
- DGAT1 (diacylglycerol O-acyltransferase 1)
- DGAT2 (diacylglycerol O-acyltransferase 2)
- LIPA (lipase A, lysosomal acid type)
- LIPC (lipase C, hepatic type)
- LIPE (lipase E, hormone sensitive type)
- LIPF (lipase F, gastric type)
- LIPG (lipase G, endothelial type)
- LPL (lipoprotein lipase)
- MGLL (monoglyceride lipase)
- MOGAT1 (monoacylglycerol O-acyltransferase 1)
- MOGAT2 (monoacylglycerol O-acyltransferase 2)
- MOGAT3 (monoacylglycerol O-acyltransferase 3)
- MTTP (microsomal triglyceride transfer protein)
- P4HB (prolyl 4-hydroxylase subunit beta)
- PLB1 (phospholipase B1)
- PNLIP (pancreatic lipase)
- PNLIPRP1 (pancreatic lipase related protein 1)
- PNLIPRP2 (pancreatic lipase related protein 2 (gene/pseudogene))
- PNPLA3 (patatin like domain 3, 1-acylglycerol-3-phosphate O-acyltransferase)
- PNPLA4 (patatin like domain 4, phospholipase and triacylglycerol lipase)
- SLC27A1 (solute carrier family 27 member 1)
